GO term: hematopoietic stem cell homeostasis
Species: Bos taurus
Database: Gene Ontology annotations
Description: Any biological process involved in the maintenance of the steady-state number of hematopoietic stem cells within a population of cells.
Identifier: GO:0061484
Parent terms: is a homeostasis of number of cells
Aspect: biological process
Evidence codes: IEA electronic annotation

Genes annotated directly: involved in, IEA (4):
- BAP1 (BRCA1 associated deubiquitinase 1)
- UBAP2 (ubiquitin associated protein 2)
- UBAP2L (ubiquitin associated protein 2 like)
- ZNHIT1 (zinc finger HIT-type containing 1)
